# RNA accumulation: increased (aluminium trichloride)

Organism: Saccharomyces cerevisiae S288C
Source: Saccharomyces Genome Database phenotype annotations

Genes whose perturbation gives this phenotype (2):
- CCH1 (calcium channel protein CCH1): null, classical genetics, significant increase in the accumulation of MID1 mRNA in the null mutant treated with AlCl3 relative PMID:41427904
- MID1 (Mid1p): null, classical genetics, significant increase in the accumulation of CCH1 mRNA in the null mutant treated with AlCl3 relative PMID:41427904

Parent terms: is a RNA accumulation: increased
